Transcription factor: ZNF768 (zinc finger protein 768)
Species: Homo sapiens
Database: ChEA3 tissue library, prostate
Content: genes co-expressed with the factor in samples of this tissue

Co-expressed genes (300):
SART1, ZNF668, RNF40, KHSRP, GTF2F1, DOHH, EIF3G, CENPB, ZNF628, PRR14, PRKCSH, CTB-50L17.10, ACD, GPS1, SH3GL1, RAB35, CEP131, LSM14B, CDC37, RAB1B, ZNF319, ZNF777, CSNK1G2, KATNB1, BORCS8-MEF2B,
TRAF7, RIC8A, AXIN1, FAM50A, ZNF282, GIT1, GPR137, MRPS34, DDX54, AKT1S1, PSMD3, NR2F6, PDAP1, ADRM1, BTBD2, U2AF2, ZNF787, PRPF19, NRSN2, PAF1, POLRMT, SPINDOC, MTA1, MEN1, MTA2,
SETD1A, RNF10, YJU2, CCDC124, BRMS1, CHMP1A, ZNF598, SIRT6, TUBGCP2, TMEM259, MAP2K2, RPUSD1, ZNF48, ZNF865, SMARCB1, ARMC7, DVL2, HGH1, FIZ1, DCAF15, MRPL43, H2AX, MKS1, RBM42, PTBP1,
RAVER1, CACTIN, IPO4, DHX38, RNH1, CABLES2, SCYL1, NDUFS8, XAB2, NOB1, DDX41, TRIM28, NUP62, SF3A2, NDOR1, CDR2L, NELFB, TP53I13, MRPL28, PELP1, RUVBL2, RALY, TAOK2, NMRAL1, SAMD1,
DDA1, MEPCE, TAF6, RPL8, FLYWCH2, FKBP8, MAP3K11, TELO2, INCENP, PSMF1, BSG, SLC2A4RG, TBL3, ZMYND19, NLRX1, NCLN, TSR3, DUS3L, ATP13A1, NFKBIL1, CHERP, DRAP1, HIRIP3, SCAF1, GTPBP6,
SLC10A3, TMEM250, CFAP119, DDRGK1, IKBKG, MRPL38, GMEB2, GTF3C5, TSSC4, BABAM1, NONO, SLX9, TMUB1, AP2A1, DEAF1, PUF60, FBF1, RPS17, HNRNPM, ATXN2L, TRIM65, TSSK6, CD2BP2, FBXW5, LMNB2,
ARHGDIA, ZNF784, TIMM44, RRS1, RBM10, ARAF, CNTROB, SRRT, TUBB4B, MGAT4B, PPDPF, GSS, CCAR2, TAF15, POLD1, PTDSS2, TRIR, RHOT2, UCK1, NSMF, PPAN, TMEM161A, ZNF579, KLC2, THOP1,
TAF6L, FARSA, BAG6, AIP, EDF1, ENKD1, SNAPC2, PIN1, PPM1G, PRKACA, ZNF512B, NELFCD, VPS18, NPRL3, MAP1S, DNAAF5, SENP3, FAAP100, GNAZ, CDC34, SPATA2, TBC1D10B, ATP6V0C, MYBBP1A, HNRNPUL1,
BCKDK, ABHD8, KLF16, CLPP, FOXK2, SLC25A1, ZNF358, EDC4, ZNF205, DBN1, TRAF2, ZNF408, NDUFA11, CAD, TUT1, LLGL1, HGS, MBD3, FTSJ3, CHTF18, CHAF1A, ERCC2, SLC38A12, PTGES2, THAP11,
WDR5, SGTA, ZFPL1, UPF1, TUBG1, NDUFV1, ARL6IP4, NME2, DYNC2I2, SAC3D1, CC2D1A, NR1H2, STRA13, GTF2H4, STK11, HIRA, PKN1, TCF3, PCSK1N, NOC4L, NUBP2, CDIPT, COASY, MAP2K7, ANKRD13B,
VKORC1, SSNA1, SF3B2, MCRS1, GPKOW, TRAP1, SARS2, GANAB, TEDC2, DHX37, DDX56, GNA11, AAR2, FPGS, REXO4, ELAC2, ZNF79, SNRPA, CD320, EVI5L, CLUH, TOP1MT, NOSIP, SACK1H, CCDC71,
SMARCD2, TAB1, EXOSC4, CSTF2, SLC4A2, MBOAT7, FXR2, SCAMP3, ALG3, ZCCHC3, MAF1, RNF31, GSK3A, KDM4D, AKT1, CTU2, DHX16, BRME1, TROAP, ZNF837, SF3B4, CCDC137, CCDC86, UNC45A, COQ9
